Gene set: CASP3
Species: Homo sapiens
Database: Harmonizome dataset Hub Proteins Protein-Protein Interactions
Description: caspase 3, apoptosis-related cysteine peptidase. This gene encodes a protein which is a member of the cysteine-aspartic acid protease (caspase) family. Sequential activation of caspases plays a central role in the execution-phase of cell apoptosis. Caspases exist as inactive proenzymes which undergo proteolytic processing at conserved aspartic residues to produce two subunits, large and small, that dimerize to form the active enzyme. This protein cleaves and activates caspases 6, 7 and 9, and the protein itself is processed by caspases 8, 9 and 10. It is the predominant caspase involved in the cleavage of amyloid-beta 4A precursor protein, which is associated with neuronal death in Alzheimer's disease. Alternative splicing of this gene results in two transcript variants that encode the same protein. [provided by RefSeq, Jul 2008] (NCBI Entrez Gene Database, 836)
Link: http://www.ncbi.nlm.nih.gov/gene/836
Set type: hub protein
Association: protein-hub protein associations from aggregated protein-protein interaction data
Measurement: association by data aggregation

Genes (188):
IL1R1, CASP6, ARHGDIA, USO1, MAP4K1, CDC27, CASP8, MAPK8IP3, MAP3K14, IL1R2, NUCB2, DCTN1, NDUFS1, AKT2, KRT8, CDC42, RNF2, HCLS1, KRT18, IL1B, PTBP1, SARS2, MAPK14, CDK11B, TGM2,
PSEN1, GAS2, MDM2, TRAF1, CASP2, ATG4D, MAP3K1, PTMA, BIRC6, EIF2S1, AIFM1, COPS6, RBX1, MAVS, MYL3, MAPK9, PLA2G4A, PAK1, CASP4, PPP3CA, RAD51, SP1, KCNIP3, HSPE1, NFKBIB,
PDE10A, NFE2L2, ATN1, PPP1CA, MET, PDE5A, CDKN1A, PARG, SRF, ADD1, DEDD, BIRC5, IL18, EIF4B, PROKR1, GATA1, CASP10, BCAR1, UBE4B, MAPK8, HMGB1, HDAC7, GORASP1, PKN1, XIAP,
PPP2CA, CDK11A, APP, IL16, BLM, LYN, WNK3, GSN, THAP11, PPP2R5C, BCL2, CD247, DBNL, AKT1, SREBF2, STK24, PTEN, BIRC3, YWHAE, MAPT, EIF2AK2, PAK2, NAIP, GRIPAP1, CFLAR,
DSG3, DFFB, NFKBIA, BMX, BCAP31, GMNN, HSPD1, RABEP1, AFP, AR, BID, AKT3, HTT, PARP1, APAF1, KSR1, PICALM, STK4, CDH1, BTRC, RB1, PTGES3, PIP4K2A, PXN, PRKCQ,
TOP1, RAC1, ACTA1, EIF3J, CTNNB1, CASP9, CASP3, SRP72, CTTN, RFC1, DCC, PSEN2, HNRNPU, GOLGA3, PSME3, CASP1, STK3, ATXN3, IL33, CAST, VAV1, ARHGDIB, MEF2A, FYN, BIRC7,
EGFR, GZMH, LMNB1, MLH1, NMT2, CASP12, PRKCZ, ROCK1, TFAP2A, TRAF3, NEDD4, EIF4G2, MEF2B, GZMB, TNFRSF1A, ACIN1, RASA1, CAD, PSIP1, SPTAN1, PIP5K1A, GZMM, BRCA1, BIRC2, AKAP8,
WEE1, RNF7, HIP1, MDM4, PRKDC, PPP3R1, SLK, FBXW11, PKN2, DFFA, VIM, SREBF1, MCL1
